Relations of Homo sapiens DUOXA1 in MSigDB transcription factor motif sets, through Pathway Commons

DUOXA1 has its expression controlled by SP1; TCF3.